Life stage: 76 min post first-cleavage Ce
Species: Caenorhabditis elegans
Database: WormBase development annotations
Description: The time period encompassing the 76th minute post first cleavage at 20 Centigrade with respect to Sulston's lineage tree.
Identifier: WBls:0000187
Parent terms: is a occurrent; is a C. elegans life stage occurring during blastula embryo; part of blastula embryo Ce

Genes expressed at this stage (1):
- ref-1 (Regulator of fusion ref-1): WBPaper00040986
